PFOCR Pathway Figure Associations 2024
Organism: Homo sapiens
Source: Harmonizome
Sets of genes/proteins extracted from pathway figures in research publications using optical character recognition, updated for 2024

LEP, LEPR, SOCS3, STAT3 (PMC2099483__F1; Circadian oscillation in leptin signaling pathway in mouse brown fat (Pathway Figure Optical Character Recognition, ))
BAX, DIABLO, FADD, FAS (PMC3066060__F2; Simplified schematic representation of the apoptosis pathway in mammals and Drosophila (Pathway Figure Optical Character Recognition, ))
CIT, CS, MAL (PMC3084294__F4; The Complete Genome Sequence of 'Candidatus Liberibacter solanacearum', the Bacterium Associated with Potato Zebra Chip Disease (Pathway Figure Optical Character Recognition, ))
FRK, GAPDH, PEPC (PMC11012798__F2; C and N metabolisms affected by N sources (Pathway Figure Optical Character Recognition, ))
CGAS, NLRP3, TBK1 (PMC10838060__F9; CGAS-STING pathway in diabetic complications (Pathway Figure Optical Character Recognition, ))
DAP, SYK, TREM2 (PMC10473115__F1; Untangling the Role of TREM2 in Conjugation with Microglia in Neuronal Dysfunction: A Hypothesis on a Novel Pathway in the Pathophysiology of Alzheimer’s Disease (Pathway Figure Optical Character Recognition, ))
BAD, BAX, EEF2, MTOR, RAF1 (PMC3228010__F1; Signaling pathways of sunitinib and sorafenib cardiotoxicity (Pathway Figure Optical Character Recognition, ))
GPI, HK2, KRAS, LDHA, MYC, MYCN (PMC10530558__F2; Illustration of Altered Glucose Dependency in Drug-Resistant Cancer Cells (Pathway Figure Optical Character Recognition, ))
CDC42, GSK3B, PDK1, PTEN, TF (PMC1383550__F2; Two branches of the class I PI3K pathway (Pathway Figure Optical Character Recognition, ))
APC, CTNNB1, GSK3B, LRP5, LRP6 (PMC11022604__F1; Wnt/Beta-Catenin signaling pathway in hepatocellular carcinoma: pathogenic role and therapeutic target (Pathway Figure Optical Character Recognition, ))
FIS1, FUNDC1, MCU, MFN2, TG (PMC10970480__F3; Potential mechanisms by which exercise intervenes in insulin resistance through mitochondria-associated membranes (Pathway Figure Optical Character Recognition, ))
IL33, IRAK4, MYD88, TRAF6 (PMC10605306__F1; Interleukin-33 signaling pathway (Pathway Figure Optical Character Recognition, ))
ARC, BDNF, EGR1, MTOR (PMC3215943__F3; MOLECULAR MECHANISMS OF FEAR LEARNING AND MEMORY (Pathway Figure Optical Character Recognition, ))
GAB1, GRB2, HCAR1, LOX, SOS1, TF (PMC11353192__F7; Lactate and LOX regulation of the HCAR1-RAS/PI3K signaling cascades (Pathway Figure Optical Character Recognition, ))
CDK5, GSK3B, STAT1, STAT3 (PMC10224264__F5; Anti-apoptotic and anti-inflammatory effects of Ginkgo biloba extract (EGb) and its constituents (Pathway Figure Optical Character Recognition, ))
GRB2, IRS1, PI3 (PMC2556249__F2; Insulin receptor signaling (Pathway Figure Optical Character Recognition, ))
PIGF, VEGFA, VEGFB, VEGFC (PMC10838672__F1; VEGF protein family and receptor signaling pathway (Pathway Figure Optical Character Recognition, ))
ATM, ATR, BLM (PMC2988877__F2; DNA Damage Response: Making it safe to play with knives (Pathway Figure Optical Character Recognition, ))
CAT, CUL1, SKP1 (PMC10138871__F7; NpPP2-B10, an F-Box-Nictaba Gene, Promotes Plant Growth and Resistance to Black Shank Disease Incited by Phytophthora nicotianae in Nicotiana tabacum (Pathway Figure Optical Character Recognition, ))
CD14, ELK1, SRF, TLR4 (PMC1877048__F1; Nutritional Route Affects ERK Phosphorylation and Cytokine Production in Hepatic Mononuclear Cells (Pathway Figure Optical Character Recognition, ))
BAD, BAX, BID (PMC2553363__F1; Extrinsic and intrinsic pathways of hepatocyte apoptosis (Pathway Figure Optical Character Recognition, ))
AGRP, ARC, NPY (PMC10537261__F3; Ghrelin as a Biomarker of “Immunometabolic Depression” and Its Connection with Dysbiosis (Pathway Figure Optical Character Recognition, ))
MYD88, NOD1, NOD2 (PMC11212664__F8; Suppression of MyD88 disturbs gut microbiota and activates the NLR pathway and hence fails to ameliorate DSS-induced colitis (Pathway Figure Optical Character Recognition, ))
EGR1, ELK1, MAL (PMC2687355__F7; The signaling pathway MyD88 ‡’ p38 ‡’ EGR-1/AP-1 is essential for GBS-induced transcriptional activation of TNF (Pathway Figure Optical Character Recognition, ))
DIMT1, PARP1, RNF146 (PMC10411462__F8; Function and mechanism of PARP inhibitor in thyroid cancers (Pathway Figure Optical Character Recognition, ))
MTOR, NLRP3, PIEZO1 (PMC11058998__F3; Piezo1 affects the occurrence and development of diseases through multiple signaling pathways (Pathway Figure Optical Character Recognition, ))
CAT, PTEN, SOX10 (PMC2706303__F2; Bioelectric mechanisms in regeneration: unique aspects and future perspectives (Pathway Figure Optical Character Recognition, ))
SMAD2, SMAD3, SMAD4 (PMC2578840__F8; Proposed signaling pathway (Pathway Figure Optical Character Recognition, ))
ARG1, STAT6 (PMC10179893__F5; PS inhibits macrophage M2 polarization via IL-4/STAT6 signaling pathway, and in turn suppresses TAM-induced tumor progression (Pathway Figure Optical Character Recognition, ))
DHFR, DHODH, UCK2, UMPS (PMC2258259__F1; Metabolic pathways involved in pyrimidine metabolism (Pathway Figure Optical Character Recognition, ))
